# adult peripheral nervous system

Organism: Drosophila melanogaster
Source: FlyBase phenotype annotations (phenotypic class, or the anatomical structure affected)
Further genes annotated only to more specific terms: 916

Peripheral nervous system of the adult.

Genes whose perturbation gives this phenotype (1):
- E(spl)m8-HLH (Enhancer of split m8, helix-loop-helix): E(spl)m8-HLH<K:CAACdel> PMID:9735368

Identifier: FBbt:00005892
Synonyms: adult PNS
Parent terms: is a peripheral nervous system; part of adult nervous system
Child terms with annotated genes: adult antennal nerve (18); adult metathoracic leg nerve (1); neuron of aristal sensillum (1); retina (892); adult neuromuscular junction (4); adult multidendritic neuron (1); labellar taste bristle mechanosensory neuron (1); adult PNS glial cell (280)
